Chlorocebus pygerythrus: curated Gene Ontology annotations
Source: UniProt-GOA
Evidence codes: ISS sequence or structural similarity; TAS traceable author statement

activation of innate immune response (biological process, GO:0002218)
- TRIM5 (Tripartite motif-containing protein 5): involved in, ISS

defense response to virus (biological process, GO:0051607)
- TRIM5: involved in, TAS PMID:22291694

positive regulation of MAPK cascade (biological process, GO:0043410)
- TRIM5: involved in, ISS

positive regulation of canonical NF-kappaB signal transduction (biological process, GO:0043123)
- TRIM5: involved in, ISS

protein K63-linked ubiquitination (biological process, GO:0070534)
- TRIM5: involved in, ISS

regulation of lipopolysaccharide-mediated signaling pathway (biological process, GO:0031664)
- TRIM5: involved in, ISS

ATP hydrolysis activity (molecular function, GO:0016887)
- ACTB (Actin, cytoplasmic 1): enables, ISS

C-C chemokine receptor activity (molecular function, GO:0016493)
- CCR5 (C-C chemokine receptor type 5): enables, ISS

pattern recognition receptor activity (molecular function, GO:0038187)
- TRIM5: enables, ISS

ubiquitin-protein transferase activity (molecular function, GO:0004842)
- TRIM5: enables, ISS

P-body (cellular component, GO:0000932)
- TRIM5: located in, ISS

actin cytoskeleton (cellular component, GO:0015629)
- ACTB: located in, ISS

cytoplasm (cellular component, GO:0005737)
- TRIM5: located in, ISS

cytoplasmic ribonucleoprotein granule (cellular component, GO:0036464)
- TRIM5: located in, ISS

external side of plasma membrane (cellular component, GO:0009897)
- CCR5: located in, ISS

nucleus (cellular component, GO:0005634)
- ACTB: located in, ISS
- TRIM5: located in, ISS

plasma membrane (cellular component, GO:0005886)
- BDKRB1 (B1 bradykinin receptor): located in, ISS
- CCR5: located in, ISS

protein-containing complex (cellular component, GO:0032991)
- ACTB: part of, ISS
